Organism: Homo sapiens
Source: ChEA3 tissue library, osteoblast
Content: genes co-expressed with the factor in samples of this tissue

Co-expressed genes (300):
PPIEL, OGA, MYSM1, SRSF11, ZNF655, METTL14, PON2, YTHDC2, CRYGS, GGNBP2, ZFP28, PPM1B, BTN2A3P, ZDHHC17, FNBP4, TBC1D3B, GOLGA6L5P, CD58, ZFC3H1, CCN2, ZNF449, ZNF10, UBXN4, CEACAM19, MT-CYB,
EMC2, ZC3H7A, NRBP2, DDX5, FKTN, PJVK, PRPF39, FHL1, FAM91A1, SNRNP48, RWDD3, NR2C1, AC005077.14, PIGZ, RP11-419C5.2, LRRC39, RP11-521C10.1, AGL, ZNF418, PLEKHG4, TBC1D3P5, IL18BP, NKTR, RP11-927P21.5, HERC2P2,
ASAP1, MYO6, AFAP1, SUN1, C2orf66, PRP4K, ZFP3, SLC7A6, ZNF662, OTUD4, LANCL1, RP11-295P9.13, EXOG, ZNF154, SRP68P3, GOLGA8B, ZBED5, CCNT2, UBE2FP3, TBC1D29P, NCOA7, LIG4, GLT8D1, SON, RIMKLB,
GLUD1P3, TAX1BP1, CTC-493P15.2, CRIPAK, RNF146, OVGP1, ALDH5A1, STK38, CTD-2623N2.3, MASP2, SPIN3, KIAA1755, MAP4K5, KIF3A, ZNF641, ATAT1, CRY1, PLEKHG2, RPL23P2, ZNF45, MAN2A2, ZNF251, PIGK, AHCYL2, RBP5,
PAXBP1, SLC44A2, VPS36, MBP, ZNF287, TRAF5, AFF3, PLAGL1, SLC37A3, RALGAPB, OR2C3, ABHD13, RNF19A, ERCC6, RP11-949J7.8, ZNF224, PARVA, ANXA9, ADAT2, FAM8A1, TNFAIP1, ZNF189, CH17-258A22.4, MARCHF6, ZNF671,
EOGT, SP140L, CCDC146, ORMDL1, GOLGA8A, TMEM267, AKTIP, ITFG1, MYLIP, WDR26, CLCC1, RP4-635E18.9, RC3H2, ZNF502, FAM13B, FBXO11, FAM107B, SAXO4, KMT5B, PRDX1P1, ZFHX2, ZNF248, NT5C2, DAAM1, PTPN21,
HPX, LYSMD4, FSTL1, DCAF8, SMC5, CALD1, RP11-488L18.4, ARHGEF37, ZFYVE21, MDGA1, IKZF5, GPR107, COPZ2, MYLK4, SETD6, SGMS2, RP11-712B9.5, RP11-434D12.1, ADCY6, ZNF302, INCA1, OGT, HEG1, FHIP2A, BBS7,
PPT2-EGFL8, GNB3, KIAA0232, ZNF300, GON4L, ANAPC4, TTC13, PAFAH1B1, ARMCX4, GORAB, FNBP1, IFFO1, NFE2L2, GABBR1, LAG3, CAPRIN2, VCPKMT, DAG1, RP11-762H8.2, ADAMTS10, RP1-272E8.1, ARPC4-TTLL3, ATP6AP2, LIMA1, ZNF559,
HMGB3P20, GULP1, OCLM, RABGGTB, TRMT13, RCAN2, CCDC39, MEF2A, SLC38A2, RNF38, RP1-290F12.3, SS18L1, DLD, ADCY10P1, VAMP1, RNF103, POGLUT1, SAMD9L, IZUMO4, DGKD, ACAD11, TEAD1, ATP11B, RP11-114F3.5, CYP2E1,
RGL4, RBM26, ETFDH, SLC35A1, IGLV5-52, TRIM62, NFAT5, VN1R83P, ARHGEF16, ZBED3, PCDHB13, TMEM50B, AF011889.5, CSPP1, POMT1, VPS13A, SLC9A5, ODR4, RNPC3, TSSK4, FARP1, MAN2A1, RIMS1, MTHFD1L, NDFIP1,
ARL6IP5, AMMECR1L, ZNF577, RANBP17, HLA-DOB, VCL, MEDAG, USP48, MT-ND4L, RP11-49C9.2, CCNL2, DSTNP1, SLC4A4, CSAD, ENDOD1, RCOR3, RP13-104F24.1, ZKSCAN8, SMARCD3, COLQ, RP11-585F1.6, CTD-3030D20.1, GABRE, RP11-274B21.4, PREPL,
ZNF84, ZMAT3, LRSAM1, PALM, ZNF354A, ABI2, SPTAN1, SPINT2, CDC16, TMEM168, CPEB2, SS18, NAALADL2, GRAMD2B, MMP25, NAB1, LY6G5B, ZNF721, ZMYND11, TREX2, RP11-2C24.9, TMEM87A, NCKAP1, RP11-434D2.10, SERINC1

Transcription factor: TIGD7 (tigger transposable element derived 7)
